Organism: Mus musculus
Source: miEAA, miRTarBase mature

microRNAs (23):
mmu-miR-100-5p, mmu-miR-148a-3p, mmu-miR-148b-3p, mmu-miR-152-3p, mmu-miR-1960, mmu-miR-3082-3p, mmu-miR-329-3p, mmu-miR-362-3p, mmu-miR-3969, mmu-miR-466d-5p, mmu-miR-466f-3p, mmu-miR-466i-3p, mmu-miR-466i-5p, mmu-miR-466k, mmu-miR-466l-5p, mmu-miR-466m-3p, mmu-miR-466n-3p, mmu-miR-466o-3p, mmu-miR-466q, mmu-miR-676-3p, mmu-miR-677-5p, mmu-miR-99a-5p, mmu-miR-99b-5p

microRNA set: Grik3
